Cognition
Homo sapiens, Enrichr library PhenGenI Association 2021

Set type: genes mapped to variants associated with a trait
Resource: https://www.ncbi.nlm.nih.gov/gap/phegeni

Genes (101):
MAPRE1P1, LINC02860, MYH11, CENPO, MIR3660, RPL24P2, MTCO1P2, AGA, CTNNA2, HSP90AB5P, IRX4-DT, MIR5583-1, PDCD6IP, RPL9P23, IP6K2, CADM2, WNT3, KLRC1, MEF2C-AS1, RPL15P22, FDX1, KLHL2, BSN, CFAP99, KLRA1P,
PLXNA4, PSMD14, AMMECR1LP1, CDKAL1, FNDC3B, EIF4EBP2P3, WRAP53, RPL36AP10, EIF3KP2, GFAP, HSP90AB6P, GLCCI1, HERPUD2, FLJ46066, MIR2113, AMT, NT5DC2, TMEM97P2, LOC101928519, MIR9-2HG, SLC25A33, PAPOLA, RPL17P45, SSBP2, FBXO15,
MPP2, IRX2, LINC01206, LRRC8D, ARHGAP18, TLE3, MIR548AV, NDST3, SPSB1, TMEM212, FECHP1, TBX20, SEM1P1, RDX, ERBB3, DAPK1, TCF20, BARHL2, WDR19, TOMM40, PALM2AKAP2, PTMAP8, VRK1, IGSF11, CHFR,
CYB561D1, GFRA2, PHKA1P1, TCTA, LINC01098, BRWD1, RNA5SP125, HNRNPKP3, KIAA0087, NRG1, PDZRN3, PCDH17, FHIT, MRPS11P1, NT5C3AP1, RPS3AP22, LOC401478, MTSS1, NCOA1, LMO4, ICA1, ANKRD34C-AS1, HSF5, MN1, EFNB3,
NPAS3
